# cell differentiation

Organism: Danio rerio
Source: ZFIN single-gene phenotypes, by affected structure or process
Aspect: biological process
Further genes annotated only to more specific terms: 1171

The cellular developmental process in which a relatively unspecialized cell, e.g. embryonic or regenerative cell, acquires specialized structural and/or functional features that characterize a specific cell. Differentiation includes the processes involved in commitment of a cell to a specific fate and its subsequent development to the mature state.

Genes whose perturbation gives this phenotype (3):
- cdh6 (cadherin 6): (disrupted) WT + MO1-cdh6 ZDB-PUB-080602-8; (disrupted) WT + MO3-cdh6 ZDB-PUB-080602-8
- lgsn (lengsin, lens protein with glutamine synthetase domain): (disrupted) WT + MO1-lgsn ZDB-PUB-080415-15; (disrupted) WT + MO2-lgsn ZDB-PUB-080415-15
- ppdpfa (pancreatic progenitor cell differentiation and proliferation factor a): (disrupted) AB + MO1-ppdpfa ZDB-PUB-081218-9

Identifier: GO:0030154
Parent terms: is a cellular developmental process
Child terms with annotated genes: vasculogenesis (24); osteoblast differentiation (8); chondrocyte differentiation (16); hematopoietic progenitor cell differentiation (51); leukocyte differentiation (81); oocyte differentiation (20); glial cell differentiation (51); ectodermal cell differentiation (2); neuroblast differentiation (4); cell differentiation in spinal cord (24); cell differentiation in hindbrain (8); hypothalamus cell differentiation (6); neurogenesis (414); myeloid cell differentiation (150); neuron differentiation (338); epithelial cell differentiation (114); cardiocyte differentiation (23); skeletal muscle cell differentiation (4); endodermal cell differentiation (6); muscle cell differentiation (230); cell fate commitment (35); fat cell differentiation (2); mesodermal cell differentiation (10); cell development (819); spermatid differentiation (2); mesenchymal cell differentiation (100); stem cell differentiation (127); pigment cell differentiation (38); notochord cell differentiation (13); somatotropin secreting cell differentiation (2); prolactin secreting cell differentiation (3); corticotropin hormone secreting cell differentiation (3); cell differentiation involved in kidney development (11); renal filtration cell differentiation (9); G1 to G0 transition involved in cell differentiation (1)
